# LN-18

Organism: Homo sapiens
Source: Harmonizome dataset Sanger Dependency Map Cancer Cell Line Proteomics
Set type: cell line
Association: gene-cell line associations by differential expression of genes across cell lines
Measurement: protein expression by mass spectrometry

cell line derived from Glioblastoma Tumour (Cell Model Passports, SIDM00685)

Higher abundance (97):
TIMM10B, EXOSC10, STUB1, SNRPB2, CKM, GPN1, RBM22, MAOA, FKBP15, LYAR, PPWD1, ZNF787, GOLGA4, PAF1, GPN3, AMFR, SART1, UTP15, RAB11FIP1, LRRC7, KIDINS220, TXLNA, TRRAP, CCDC71, DPF2,
BCAR1, USP16, ZNF48, ELOVL1, NCOA7, POP7, DNAJA2, HOXB1, MAD1L1, C19orf47, SELENOS, BCAS2, CCDC81, FLYWCH2, BKGD, GBF1, NMNAT1, NBAS, AHNAK2, C1orf116, AFG2A, MARK3, CDC5L, NPAT, TMEM115,
RFC2, MAP2K4, CCDC86, KIF20B, RABL3, NDUFB5, NHERF2, ACTG1P22, GATA2, RNF213, PTPN2, MYLK, TMEM209, RBM6, GFER, COA4, BLOC1S2, ANKS6, CD2BP2, THOC2, EXOSC2, ZFR, DSP, GNL3L, WRAP53,
SNW1, RHOT2, PPP1R12BP1, PPIF, SHROOM3, NKIRAS2, EXOC1, LOC105373020, BNIP3, CHTF8, MMS19, BNIP3L, MED13, NFASC, CWC15, DST, ANLN, BAZ2A, CSTF2, JADE2, PCYT1B, CMC2

Lower abundance (97):
- CNOT3 (CCR4-NOT transcription complex subunit 3)
- PAXBP1 (PAX3 and PAX7 binding protein 1)
- ADISSP (adipose secreted signaling protein)
- HDAC1 (histone deacetylase 1)
- TTC17 (tetratricopeptide repeat domain 17)
- DDX55 (DEAD-box helicase 55)
- ZBTB48 (zinc finger and BTB domain containing 48)
- MPP2 (MAGUK p55 scaffold protein 2)
- RPF2 (ribosome production factor 2 homolog)
- GATB (glutamyl-tRNA amidotransferase subunit B)
- AKR1E2 (aldo-keto reductase family 1 member E2)
- PCF11 (PCF11 cleavage and polyadenylation factor subunit)
- AAGAB (alpha and gamma adaptin binding protein)
- UBE3A (ubiquitin protein ligase E3A)
- ARGLU1 (arginine and glutamate rich 1)
- HNRNPUL1 (heterogeneous nuclear ribonucleoprotein U like 1)
- LAMTOR3 (late endosomal/lysosomal adaptor, MAPK and MTOR activator 3)
- LAPTM5 (lysosomal protein transmembrane 5)
- PCMT1 (protein-L-isoaspartate (D-aspartate) O-methyltransferase)
- ERP44 (endoplasmic reticulum protein 44)
- GAA (alpha glucosidase)
- CHST14 (carbohydrate sulfotransferase 14)
- ARF5 (ARF GTPase 5)
- ENDOD1 (endonuclease domain containing 1)
- TRAPPC5 (trafficking protein particle complex subunit 5)
- HSD17B10 (hydroxysteroid 17-beta dehydrogenase 10)
- WDR17 (WD repeat domain 17)
- KIF2A (kinesin family member 2A)
- PDSS2 (decaprenyl diphosphate synthase subunit 2)
- STRIP1 (striatin interacting protein 1)
- B4GALT5 (beta-1,4-galactosyltransferase 5)
- TAF12 (TATA-box binding protein associated factor 12)
- SDF2 (stromal cell derived factor 2)
- LOC102723922
- S100A16 (S100 calcium binding protein A16)
- NFX1 (nuclear transcription factor, X-box binding 1)
- ARSA (arylsulfatase A)
- CTU2 (cytosolic thiouridylase subunit 2)
- PRR15 (proline rich 15)
- ETV6 (ETS variant transcription factor 6)
- TELO2 (telomere maintenance 2)
- MUC1 (mucin 1, cell surface associated)
- OVCA2 (OVCA2 serine hydrolase domain containing)
- EMC6 (ER membrane protein complex subunit 6)
- MT-ATP6 (mitochondrially encoded ATP synthase 6)
- MAEA (macrophage erythroblast attacher, E3 ubiquitin ligase)
- HYDIN (HYDIN axonemal central pair apparatus protein)
- TENM3 (teneurin transmembrane protein 3)
- PTRHD1 (peptidyl-tRNA hydrolase domain containing 1)
- MED24 (mediator complex subunit 24)
- PEF1 (penta-EF-hand domain containing 1)
- USE1 (unconventional SNARE in the ER 1)
- RAB3GAP1 (RAB3 GTPase activating protein catalytic subunit 1)
- DEPDC1B (DEP domain containing 1B)
- LUC7L2 (LUC7 like 2, pre-mRNA splicing factor)
- LAMTOR5 (late endosomal/lysosomal adaptor, MAPK and MTOR activator 5)
- MECR (mitochondrial trans-2-enoyl-CoA reductase)
- C2CD2L (C2CD2 like)
- GPX4 (glutathione peroxidase 4)
- PPA2 (inorganic pyrophosphatase 2)
- ZNF384 (zinc finger protein 384)
- BPNT1 (3'(2'), 5'-bisphosphate nucleotidase 1)
- LOC105374084
- BAX (BCL2 associated X, apoptosis regulator)
- FGB (fibrinogen beta chain)
- BUB1B (BUB1 mitotic checkpoint serine/threonine kinase B)
- TNPO2 (transportin 2)
- NDC1 (NDC1 transmembrane nucleoporin)
- DYNLL1 (dynein light chain LC8-type 1)
- CCDC9 (coiled-coil domain containing 9)
- SERF2 (small EDRK-rich factor 2)
- DNLZ (DNL-type zinc finger)
- FXN (frataxin)
- IPO9 (importin 9)
- LOC105374608 (uncharacterized LOC105374608)
- CHMP2B (charged multivesicular body protein 2B)
- TUBGCP3 (tubulin gamma complex component 3)
- ACBD6 (acyl-CoA binding domain containing 6)
- ZNF768 (zinc finger protein 768)
- RBM34 (RNA binding motif protein 34)
- PLCB4 (phospholipase C beta 4)
- LIN7A (lin-7 cell polarity scaffold A)
- CRIPT (CXXC repeat containing interactor of PDZ3 domain)
- LYPLA2 (lysophospholipase 2)
- TRIM25 (tripartite motif containing 25)
- SNX22 (sorting nexin 22)
- CHMP7 (charged multivesicular body protein 7)
- ZNF316 (zinc finger protein 316)
- HSPA14 (heat shock protein family A (Hsp70) member 14)
- AURKAIP1 (aurora kinase A interacting protein 1)
- PISD (phosphatidylserine decarboxylase)
- MTA2 (metastasis associated 1 family member 2)
- FBXO22 (F-box protein 22)
- NMD3 (NMD3 ribosome export adaptor)
- SNCG (synuclein gamma)
- TBC1D4 (TBC1 domain family member 4)
- CMYA5 (cardiomyopathy associated 5)

Link: https://cellmodelpassports.sanger.ac.uk/passports/SIDM00685
